Organism: Homo sapiens
Source: miEAA, GO Annotations indirect mature

microRNAs (23):
- hsa-miR-1249-3p
- hsa-miR-212-3p
- hsa-miR-218-5p
- hsa-miR-329-3p
- hsa-miR-362-3p
- hsa-miR-424-5p
- hsa-miR-4484
- hsa-miR-449b-3p
- hsa-miR-4530
- hsa-miR-4691-3p
- hsa-miR-4709-3p
- hsa-miR-4768-5p
- hsa-miR-4787-3p
- hsa-miR-491-3p
- hsa-miR-500b-3p
- hsa-miR-548c-3p
- hsa-miR-561-3p
- hsa-miR-6074
- hsa-miR-6809-3p
- hsa-miR-6833-3p
- hsa-miR-6845-3p
- hsa-miR-6873-3p
- hsa-miR-8485

microRNA set: hedgehog receptor activity (GO:0008158)
